GO term: regulation of presynaptic cytosolic calcium ion concentration
Species: Gallus gallus
Database: Gene Ontology annotations
Description: Any process that regulates the concentration of calcium in the presynaptic cytosol.
Identifier: GO:0099509
Synonyms: regulation of presynaptic cytosolic calcium levels
Parent terms: is a regulation of cytosolic calcium ion concentration; is a neuron cellular homeostasis
Aspect: biological process
Evidence codes: IBA biological aspect of ancestor; IEA electronic annotation

Genes annotated directly (2):
- KCNH1 (potassium voltage-gated channel subfamily H member 1): involved in, IBA
- SV2B (synaptic vesicle glycoprotein 2B): involved in, IBA; IEA

Genes annotated directly: involved in, IEA (5):
CACNA1D, CACNB2, CACNB4, CALB2, OSBPL2
